voltage-gated calcium channel activity involved in bundle of His cell action potential
Macaca mulatta, Gene Ontology annotations

Enables the transmembrane transfer of a calcium ion by a voltage-gated channel across the plasma membrane of a bundle of His cardiac muscle cell that contributes to the depolarization phase of an action potential. A voltage-gated channel is a channel whose open state is dependent on the voltage across the membrane in which it is embedded.

Identifier: GO:0086057
Synonyms: voltage-gated calcium channel activity involved in bundle of His cardiac muscle cell action potential
Parent terms: is a voltage-gated calcium channel activity involved in cardiac muscle cell action potential
Aspect: molecular function
Evidence codes: IEA electronic annotation

Genes annotated directly (1):
- CACNA2D1 (calcium voltage-gated channel auxiliary subunit alpha2delta 1): contributes to, IEA
